GO term: rRNA methyltransferase activity
Species: Sus scrofa
Database: Gene Ontology annotations
Description: Catalysis of the transfer of a methyl group from S-adenosyl-L-methionine to a nucleoside residue in an rRNA molecule. The methyl group can be transfered to the nucleobase or to the ribose group of the nucleoside.
Identifier: GO:0008649
Parent terms: is a RNA methyltransferase activity; is a S-adenosylmethionine-dependent methyltransferase activity; is a catalytic activity, acting on a rRNA
Child terms with annotated genes: rRNA (adenine) methyltransferase activity (7); rRNA (cytosine) methyltransferase activity (7); rRNA (guanine) methyltransferase activity (3); rRNA (uridine) methyltransferase activity (4); rRNA (pseudouridine) methyltransferase activity (1)
Aspect: molecular function
Evidence codes: IBA biological aspect of ancestor; IEA electronic annotation

Genes annotated directly (4):
- FBL (fibrillarin): enables, IBA
- FBLL1 (fibrillarin like rRNA 2'-O-methyltransferase 1): enables, IBA
- FTSJ3 (FtsJ RNA 2'-O-methyltransferase 3): enables, IEA
- NSUN4 (NOP2/Sun RNA methyltransferase 4): enables, IEA

Further genes annotated to more specific terms (19):
METTL25B, MRM2, RRP8, NOP2, FDXACB1, TRMT61B, DIMT1, BUD23, A0A5G2QJQ4, NSUN6, TFB2M, TFB1M, METTL15, NSUN5, ZCCHC4, EMG1, TRMT2B, MRM3, NSUN2
